# histone H3R2 arginine deiminase activity

Organism: Sus scrofa
Source: Gene Ontology annotations
Aspect: molecular function
Evidence codes: IEA electronic annotation

Catalysis of the reaction: H2O + histone H3 L-arginyl (position 2)= histone H3 L-citrullyl (position 2) + NH4+, resulting in histone H3 citrullination at position 2.

Genes annotated directly (1):
- PADI4 (peptidyl arginine deiminase 4): enables, IEA

Identifier: GO:0140795
Synonyms: H3-R2 citrullination; histone H3-R2 arginine deiminase activity; histone-arginine deiminase activity (H3-R2 specific)
Parent terms: is a histone H3 arginine deiminase activity
